immunodeficiency 31C
Danio rerio, Alliance of Genome Resources disease annotations

A primary immunodeficiency disease characterized by onset in infancy or childhood of chronic mucocutaneous candidiasis and increased IFNG activation that has material basis in heterozygous gain of function mutation in the STAT1 gene on chromosome 2q32.2.

Identifier: DOID:0111946
Synonyms: autoimmune enteropathy and endocrinopathy-susceptibility to chronic infections syndrome; autosomal dominant immunodeficiency 31C; CANDF7; familial candidiasis 7; IMD31C
Parent terms: is a autosomal dominant disease; is a chronic mucocutaneous candidiasis; is a primary immunodeficiency disease
Evidence codes: IEA electronic annotation

Associated genes (2):
- stat1a (signal transducer and activator of transcription 1a): implicated via orthology, IEA based on STAT1 (Hsa)
- stat1b (signal transducer and activator of transcription 1b): implicated via orthology, IEA based on STAT1 (Hsa)
